# Follicular helper (Tfh) T cell, Lymph node

Organism: Homo sapiens
Source: CellMarker 2.0
Tissue: Lymph node
Condition: normal

Marker genes (5):
- PDCD1 (programmed cell death 1): reported as PD-1; experiment (PMID 21277328, 25604350)
- ICOS (inducible T cell costimulator): experiment (PMID 21277328, 25604350)
- CXCL13 (C-X-C motif chemokine ligand 13): experiment (PMID 21277328, 25604350)
- BCL6 (BCL6 transcription repressor): experiment (PMID 25604350)
- MME (membrane metalloendopeptidase): reported as CD10; experiment (PMID 25604350)

Cell Ontology: CL:0002038
Papers: Activated T cells induce rapid CD83 expression on B cells by engagement of CD40. Immunology letters 2011 (PMID 21277328) | Follicular variant of peripheral T cell lymphoma with mediastinal involvement in a child: a case report. Virchows Archiv : an international journal of pathology 2015 (PMID 25604350)
